Gene list: Large granular lymphocyte leukemia
Species: Homo sapiens
Database: Enrichr library Rare Diseases AutoRIF Gene Lists
Set type: genes associated with a disease
Resource: https://amp.pharm.mssm.edu/geneshot/

Genes (100):
ABL1 ABO AIRE ALK BCR BIRC5 BRAF C3 CA2 CASP3 CASP8 CCR4 CCR5 CCR7 CD14 CD19 CD2 CD22 CD244 CD27 CD28 CD33 CD34 CD38 CD4
CD5 CD52 CD58 CD59 CD6 CD7 CD79A CDA CIC CSF3R CSK EFS F3 FAS FASLG GAN GPI GZMA GZMB HACE1 HLA-A HLA-DRB1 ID3 IFNG IL15
IL18 IL2 IL4 ITCH JAK1 JAK2 JAK3 KIR2DL1 KIR2DL3 KIR3DL1 KIR3DL2 KIT KLRC1 KLRC2 KLRD1 KLRK1 LCK LIF MAK MARCO MCC MCL1 MDM2 MICA MIP
MPO MYC MYD88 NGF NODAL NRM PAH PDGFRB PML PNP RAN REN SCT SOCS3 SRC STAT1 STAT3 STAT5A STAT5B TBX21 TET2 TIA1 TLE5 TNF VDR
